Organism: Sus scrofa
Source: Gene Ontology annotations
Aspect: molecular function
Evidence codes: IBA biological aspect of ancestor; IEA electronic annotation

Genes annotated directly (1):
- MOGS (mannosyl-oligosaccharide glucosidase): enables, IEA; IBA

GO term: Glc3Man9GlcNAc2 oligosaccharide glucosidase activity
Catalysis of the exohydrolysis of the non-reducing terminal glucose residue in the mannosyl-oligosaccharide Glc(3)Man(9)GlcNAc(2).
Identifier: GO:0004573
Synonyms: mannosyl-oligosaccharide glucosidase (processing A-glucosidase I) activity; trimming glucosidase I
Parent terms: is a alpha-glucosidase activity
